acyltransferase activity, acyl groups converted into alkyl on transfer
Candida parapsilosis CDC317, Gene Ontology annotations

Catalysis of the transfer of an acyl group from one compound (donor) to another (acceptor), with the acyl group being converted into alkyl on transfer.

Identifier: GO:0046912
Synonyms: acyltransferase, acyl groups converted into alkyl on transfer; transferase activity, transferring acyl groups, acyl groups converted into alkyl on transfer
Parent terms: is a acyltransferase activity
Child terms with annotated genes: 2-isopropylmalate synthase activity (1); homocitrate synthase activity (1)
Aspect: molecular function
Evidence codes: IEA electronic annotation

Genes annotated directly: enables, IEA (5):
- CIT1 (citrate (Si)-synthase)
- LEU4 (2-isopropylmalate synthase)
- LYS22 (Lys22p)
- LEU42 (Leu42p)
- LYS21 (homocitrate synthase)
